Organism: Homo sapiens
Source: Enrichr library Rare Diseases AutoRIF Gene Lists
Set type: genes associated with a disease
Resource: https://amp.pharm.mssm.edu/geneshot/

Genes (14):
- RELN (reelin)
- TSC1 (TSC complex subunit 1)
- TUBA1A (tubulin alpha 1a)
- YWHAE (tyrosine 3-monooxygenase/tryptophan 5-monooxygenase activation protein epsilon)
- RAB3GAP1 (RAB3 GTPase activating protein catalytic subunit 1)
- ARX (aristaless related homeobox)
- EMX2 (empty spiracles homeobox 2)
- ARFGEF2 (ARF guanine nucleotide exchange factor 2)
- COL18A1 (collagen type XVIII alpha 1 chain)
- DCX (doublecortin)
- SRPX2 (sushi repeat containing protein X-linked 2)
- VLDLR (very low density lipoprotein receptor)
- FLNA (filamin A)
- PAX6 (paired box 6)

Gene set: Macrogyria pseudobulbar palsy and mental retardation
